Relations of Homo sapiens DLGAP1 in MSigDB transcription factor motif sets, through Pathway Commons

DLGAP1 has its expression controlled by MYB; REPIN1.